Organism: Homo sapiens
Source: Harmonizome dataset GO Biological Process Annotations 2025
Set type: biological process
Association: gene-biological process associations from curated gene annotations
Measurement: association by literature curation

Genes (249):
LATS2, MAP3K10, PDCD2, VDAC1, EMILIN2, PDCD6, FOXO3, USP27X, BID, DHCR7, DNAJA3, RHOB, PNMA2, HTATIP2, DIABLO, PANO1, SMPD1, CCAR2, FASN, BCL6, HRK, LATS1, FRZB, TOP2A, FADD,
PTPRA, FOXL2, BCL2L10, RRP1B, BCLAF1, BARD1, APP, CTLA4, STK24, CALHM2, TNF, TNFRSF12A, MAPK8, LRRK2, BMF, TCTN3, F2R, NEUROD1, DDX20, CDKN2A, ARL6IP5, BNIP3, ABL1, SAP18, RNPS1,
TP53, FAM162A, MOAP1, HOXA5, CASP9, MAP3K5, OMA1, GRAMD4, ACIN1, LAPTM5, PRPF38B, CIDEB, ANO6, DUSP6, PLEKHN1, KNG1, DAB2IP, PPID, ZNF622, BAK1, ERCC3, NF1, HTRA2, FASLG, MAP3K11,
TRADD, SPDEF, ADAMTSL4, JMY, C3orf38, CASP2, BLID, CLIP3, EEF1E1, KLF11, IGFBP3, BIN1, IL6, RIPK1, IP6K2, IFIT2, CTNNB1, GADD45A, FZD9, UBD, ITPR1, BCL10, STK4, HMGB1, ZNF268,
SAV1, SFRP4, RACK1, CYP1B1, ARHGEF7, TNFAIP8, TRIM35, ATM, DKKL1, ATG7, TGFB3, TGM2, PIP5KL1, RPS6KA2, SFRP1, SEPTIN4, IRF5, DDX3X, GZMA, STK17A, PNMA5, DAPK2, RPS6, TFAP4, IAPP,
LGALS1, CRADD, HTRA4, BMP2, MCL1, C1QBP, KCNMA1, PNMA3, SPHK2, ATF6, PNMA1, BMP4, SOD1, CTNNBL1, MAP3K20, JUN, LGALS3, ZBP1, WNT10B, BCL2L11, BCL2L2, LILRB1, STPG1, MNDA, TSC22D1,
SCRIB, ATF4, ACVR1C, BNIP3L, SLC27A4, TMC8, BOK, DAPK1, SIRT1, BAX, FOXO1, TNFRSF10A, SLIT2, TNFSF10, DCUN1D3, NTRK1, BCL2L1, TNFRSF10B, CSRNP3, PRMT2, FLCN, QRICH1, UBE2Z, TNFRSF10C, RASSF2,
BCL2, RYBP, DAPK3, PIDD1, ING4, REST, AIFM1, EMILIN1, CCAR1, PAWR, ECT2, FAF1, APBB1, BCL2A1, ANKRD1, CASP6, SLC48A1, TMEM196, TAF6, ZNF395, SCIN, PHLDA1, WT1, NLRP2B, ITGA6,
PHLDA3, NLRC4, HSPA9, CTSD, MTCH2, GADD45G, FOXA1, TMEM164, MLLT11, PRR7, SFRP2, PROC, CLU, GPER1, SQSTM1, TFPT, RARG, GPLD1, PYCARD, DNM2, RBM5, PMAIP1, SIAH1, NEURL1, SOX4,
GADD45B, ITGB1, APAF1, DNAJA1, STK17B, HTRA1, TNFRSF8, SLC6A4, POU4F2, CASP8, MARK4, UNC13B, OLFM1, BAD, RNF122, AIFM2, UTP11, MELK, MTCH1, E2F1, PDCD5, FANK1, ING5, SNCA

Gene set: positive regulation of programmed cell death
Any process that activates or increases the frequency, rate or extent of programmed cell death, cell death resulting from activation of endogenous cellular processes. (Gene Ontology, GO_0043068)
Link: http://amigo.geneontology.org/amigo/term/GO:0043068
